Organism: Homo sapiens
Source: miEAA, MNDR precursor

microRNAs (12):
- hsa-mir-371a
- hsa-mir-486-1
- hsa-mir-124-2
- hsa-mir-664a
- hsa-mir-1972-1
- hsa-mir-203a
- hsa-mir-663a
- hsa-mir-1184-1
- hsa-mir-509-1
- hsa-mir-124-3
- hsa-mir-451a
- hsa-mir-151a

microRNA set: Glomerulonephritis IGA
